Gene list: regulation of synaptic growth at neuromuscular junction (GO:0008582)
Species: Drosophila melanogaster
Database: FlyEnrichr library GO Biological Process GeneRIF Predicted zscore
Set type: genes predicted for the term from their co-expression with genes already linked to it

Genes (17):
- aPKC (atypical protein kinase C)
- Kdm2 (Lysine demethylase 2)
- disp (dispatched)
- sl (small wing)
- kug (kugelei)
- sstn (stepping stone)
- PlexB (Plexin B)
- Ada2a (transcriptional Adaptor 2a)
- Wnt5 (Wnt oncogene analog 5)
- Src42A (Src oncogene at 42A)
- Cyfip (Cytoplasmic FMR1 interacting protein)
- Ephrin (ephrin)
- Cap-H2 (Chromosome associated protein H2)
- Brf (Brf RNA polymerase III subunit)
- pod1 (pod1 coronin)
- pins (partner of inscuteable)
- DIP2 (DISCO Interacting Protein 2)
